Docosahexaenoic acid
Homo sapiens, DSigDB

Evidence: PubChem bioassay activity

Targets (5):
- VDR (vitamin D receptor): Potency 28.1838 uM; Potency 31.6228 uM
- EHMT2 (euchromatic histone lysine methyltransferase 2): Potency 7.0795 uM; Potency 25.1189 uM
- USP1 (ubiquitin specific peptidase 1): Potency 50.1187 uM
- ALDH1A1 (aldehyde dehydrogenase 1 family member A1): Potency 22.3872 uM
- MAPT (microtubule associated protein tau): Potency 15.8489 uM
